# Inappropriate Laughter

Organism: Homo sapiens
Source: Harmonizome dataset DisGeNET Gene-Phenotype Associations
Set type: phenotype
Association: gene-phenotype associations curated from genetic association studies
Measurement: genetic association by data aggregation from genome-wide association and other genetic association studies

Genes (7):
- ADSL (adenylosuccinate lyase)
- PTCH1 (patched 1)
- SLC9A6 (solute carrier family 9 member A6)
- GATAD2B (GATA zinc finger domain containing 2B)
- MAPT (microtubule associated protein tau)
- MECP2 (methyl-CpG binding protein 2)
- PSEN1 (presenilin 1)

Link: https://www.disgenet.org/browser/0/1/0/C0424304
